Organism: Homo sapiens
Source: ChEA3 tissue library, all tissues
Content: genes co-expressed with the factor in samples of this tissue

Co-expressed genes (300):
RP11-232D9.1, ZNF510, MEIKIN, PRSS33, RP11-472B18.1, SMIM11B, GRM8, RPL9P16, AC005477.1, APC, CAGE1, PRR4, CACNA2D1, RP5-837M10.1, SYNGR3, AL590762.7, TIMM44, AAK1, CPSF4L, ABCD2, ATG10, NBN, MED19, AC003989.3, SUDS3P1,
CTC-830E23.1, CELF5, TPTE2, NPAS3, TRDMT1, AL596220.1, BANF1P2, AC009948.7, GFM1, HS6ST2, RP11-134E15.1, LRRC37A16P, AC016700.6, ACRV1, POGLUT3, SRBD1, PATL2, ANKRD12, PTPRZ1, CTD-2525I3.8, BCL11B, RNF11, ZBTB18, STON2, GNPDA2,
GPCPD1, NAA16, GVINP1, LHX2, ST8SIA2, CACNB4, CXCR5, GRID1, ZNF780B, TRBV7-5, VN1R81P, ZBTB5, ZDHHC21, HMGN1P18, KIF2A, CICP22, MBNL1, LEPROTL1, NANOGP2, EIF4E3, GDAP1, RP11-364B14.3, RSF1, BCL11A, TMEM71,
MEGF10, IKZF1, VCPIP1, ZNF137P, TRBJ1-6, RBAK, HSD17B12, AP000769.1, MAX, RPS15AP9, KIF15, NPAT, GRAP2, PANK1, ENKUR, RP1-152L7.9, RNF180, PGM5P4, MED28P1, ELF2, VEZF1, HNRNPDL, WDR82, FGD4, UBE2HP1,
MTM1, LHX5, SNX29P1, XRN1, PIP4K2A, RASGRP1, RASGRP2, MPPED2, WIPF1, RP11-589M4.4, PPP4R3A, PTPRC, CYTH1, FAM133B, ERCC5, VMA12, RAPGEF6, RP11-529J17.3, PLEKHH2, KLF4P1, PDE7A, HOMER1, NLRC3, NFYA, OTOP3,
ATP5MKP1, CYLD, VN1R76P, ASS1P2, GP1BA, CASP2, PLPBP, TRMT10C, NFIA, MIER1, EPC1, RP11-380G5.3, CCDC88C, GCC2, ETS1, ZNF229, FYB1, LRP8, CGGBP1, STK4, SET, PIK3CD, MSL2, TUBB1, RBL2,
ARHGAP30, KHDRBS2, DDX18P1, TECTB, CDC42SE1, RIPOR2, GPR180, IL16, TEX10, ZNF281, KIF21B, CEP350, CTB-133G6.1, LEF1, CNOT6L, RCCD1, ARHGAP45, HSD3BP5, NT5C3A, ADNP, XXBAC-B444P24.10, CD3E, ARID4A, RGS18, PIK3CA,
PAXBP1, CSPG5, DOCK2, FAM76B, LBR, SPOPL, N4BP2, OSBPL11, TMC8, WAC, ZKSCAN5, PSMA8, SKA2, SLAMF6, RASA3, AKNA, RP11-705C15.2, VEPH1, FGD3, CARD11, EMB, ITGAL, SOX4, MKRN3, DBX2,
MBTD1, PEX1, PTTG2, STMN3, CELF2, NFIB, SPRED1, SLC46A2, RP11-1217F2.1, DAPP1, CBL, DNAJA2, CD27, MACO1, PIGW, DOCK8, AFDN, FRS2, SMCHD1, RP11-293A21.2, RBM17P1, CREBRF, FCMR, RPA1, TCF7,
ZBED5, CORO1A, NLRP1, PCYT1B, CXCR2P1, TMEM131, CLASP1, EFL1, MYSM1, RP11-118D22.3, FOXG1, NCK2, THSD7A, BTG1, ATXN7, CCDC93, HACD4, DOCK11, RP11-578F21.9, TET3, RP11-61N20.3, KIF28P, MFAP3L, ABHD17B, QRICH2,
RP11-1180F24.1, RS1, DNER, TMEM131L, TNFRSF13C, AC013264.1, LCP1, DOK2, RP11-114M5.3, DDX11L10, CD247, U2SURP, SALL3, UBR2, ATM, OSTF1, BCLAF1, CPA6, NUP50, PNISR, CTDSPL, BCAS2P2, BRIX1, LTB4R, DEPDC1B,
MEX3A, ATG14, FDFT1, ATF7IP, TRAPPC10, HP1BP3, GALNTL5, AKAP19, ZAP70, OSTF1P1, PLEKHA8P1, PCDHGA3, RP4-607J2.1, SLX4, ACAP1, RMI1, RASSF2, PLCB1, YPEL1, BTN3A1, STAT5B, ZNF575, RP11-204K16.1, FCRL1, EPM2AIP1

Transcription factor: ZBTB14 (zinc finger and BTB domain containing 14)
